branchial muscle
Danio rerio, FishEnrichr library Phenotype GeneRIF Predicted zscore

Set type: genes predicted for the term from their co-expression with genes already linked to it

Genes (82):
- meis1b (Meis homeobox 1 b)
- fgf8a (fibroblast growth factor 8a)
- smyd1b (SET and MYND domain containing 1b)
- ptch2 (patched 2)
- prdm1a (PR domain containing 1a, with ZNF domain)
- her1 (hairy-related 1)
- yap1 (Yes1 associated transcriptional regulator)
- efemp2a (EGF-like fibulin extracellular matrix protein 2a)
- fbn3 (fibrillin 3)
- cers2b (ceramide synthase 2b)
- lamb1a (laminin subunit beta 1a)
- meox1 (mesenchyme homeobox 1)
- greb1 (growth regulating estrogen receptor binding 1)
- hapln1a (hyaluronan and proteoglycan link protein 1a)
- lfng (LFNG O-fucosylpeptide 3-beta-N-acetylglucosaminyltransferase)
- meis3 (myeloid ecotropic viral integration site 3)
- sec31a (SEC31 homolog A, COPII coat complex component)
- vangl2 (VANGL planar cell polarity protein 2)
- dlx3b (distal-less homeobox 3b)
- foxc1b (forkhead box C1b)
- znfl1 (zinc finger-like gene 1)
- hmcn2 (hemicentin 2)
- smo (smoothened, frizzled class receptor)
- jam3b (junctional adhesion molecule 3b)
- hsp90aa1.1 (heat shock protein 90 alpha family class A member 1, tandem duplicate 1)
- her8a (hairy-related 8a)
- neurog1 (neurogenin 1)
- nog1 (noggin 1)
- hoxc9a (homeobox C9a)
- snai1b (snail family zinc finger 1b)
- hes3 (hes family bHLH transcription factor 3)
- hoxd4a (homeobox D4a)
- cdx4 (caudal type homeobox 4)
- cemip2 (cell migration inducing hyaluronidase 2)
- unc45b (unc-45 myosin chaperone B)
- alcamb (activated leukocyte cell adhesion molecule b)
- nkx2.7 (NK2 transcription factor related 7)
- lama1 (laminin subunit alpha 1)
- plod1a (procollagen-lysine, 2-oxoglutarate 5-dioxygenase 1a)
- frem3 (Fras1 related extracellular matrix 3)
- dld (deltaD)
- cdon (cell adhesion associated, oncogene regulated)
- frem1b (Fras1 related extracellular matrix 1b)
- wnt3a (wingless-type MMTV integration site family, member 3A)
- serpinh1b (serpin peptidase inhibitor, clade H (heat shock protein 47), member 1b)
- flncb (filamin C, gamma b (actin binding protein 280))
- ybx1 (Y box binding protein 1)
- fzd7a (frizzled class receptor 7a)
- gli2b (GLI family zinc finger 2b)
- gli2a (GLI family zinc finger 2a)
- msgn1 (mesogenin 1)
- cyp2aa9 (cytochrome P450, family 2, subfamily AA, polypeptide 9)
- cyp26c1 (cytochrome P450 family 26 subfamily C member 1)
- ism1 (isthmin 1)
- fgf3 (fibroblast growth factor 3)
- tbx16l (T-box transcription factor 16, like)
- hoxb1a (homeobox B1a)
- p4ha2 (procollagen-proline, 2-oxoglutarate 4-dioxygenase (proline 4-hydroxylase), alpha polypeptide 2)
- lama5 (laminin subunit alpha 5)
- cdh2 (cadherin 2, type 1, N-cadherin (neuronal))
- olig4 (oligodendrocyte transcription factor 4)
- gata5 (GATA binding protein 5)
- bms1 (BMS1 ribosome biogenesis factor)
- mmp15b (matrix metallopeptidase 15b)
- angptl2b (angiopoietin like 2b)
- sulf1 (sulfatase 1)
- cxcl12b (C-X-C motif chemokine ligand 12b)
- foxc1a (forkhead box C1a)
- tfap2c (transcription factor AP-2 gamma (activating enhancer binding protein 2 gamma))
- gli1 (GLI family zinc finger 1)
- pax3b (paired box 3b)
- musk (muscle, skeletal, receptor tyrosine kinase)
- igf2bp1 (insulin like growth factor 2 mRNA binding protein 1)
- wnt5b (wingless-type MMTV integration site family, member 5b)
- notch3 (notch receptor 3)
- gata6 (GATA binding protein 6)
- myf5 (myogenic factor 5)
- krt8 (keratin 8)
- pes1 (pescadillo ribosomal biogenesis factor 1)
- efnb2b (ephrin B2b)
- col18a1a (collagen type XVIII alpha 1 chain a)
- wls (Wnt ligand secretion mediator)
